vulval cell
Caenorhabditis elegans, WormBase anatomy annotations

Hermaphrodite vulva

Identifier: WBbt:0004454
Parent terms: is a vulval syncytia precursor

Genes expressed here (4):
- egl-17 (uncharacterized protein): WBPaper00005841
- lag-2 (Protein lag-2): WBPaper00038408
- nhr-57 (Nuclear hormone receptor family member nhr-57): WBPaper00056812
- zmp-1 (Matrix metalloproteinase-A): WBPaper00004481
